# SGK1

Organism: Homo sapiens
Source: Harmonizome dataset Hub Proteins Protein-Protein Interactions
Set type: hub protein
Association: protein-hub protein associations from aggregated protein-protein interaction data
Measurement: association by data aggregation

serum/glucocorticoid regulated kinase 1. This gene encodes a serine/threonine protein kinase that plays an important role in cellular stress response. This kinase activates certain potassium, sodium, and chloride channels, suggesting an involvement in the regulation of processes such as cell survival, neuronal excitability, and renal sodium excretion. High levels of expression of this gene may contribute to conditions such as hypertension and diabetic nephropathy. Several alternatively spliced transcript variants encoding different isoforms have been noted for this gene. [provided by RefSeq, Jan 2009] (NCBI Entrez Gene Database, 6446)

Genes (135):
AHNAK AKT1S1 ARHGAP35 ATP5F1D BRAF BSN C9orf78 CAMKK1 CAMKK2 CARHSP1 CBR3 CCNY CD40 CD44 CDC37 CDK12 CDK16 CDK2 CDKN1B CNOT12 CREB1 CRYAA CRYBA2 CS CSDC2
CTNNB1 DDX6 DLGAP1 DLGAP4 DNAJC5 EBAG9 EIF3F EIF3I EIF5B EZR FANCA FBXW7 FOXO1 FOXO3 FOXO4 FSCN1 GANAB GAPDH GDI2 GFAP GRM5 GSK3A GSK3B H2BC14 HNRNPL
HNRNPM HTT HYOU1 IARS1 IGHA1 IKBKB IKBKG IPO4 KCNJ1 KIF23 KPNA2 LBR LETM1 LTF MAGEA1 MAP3K3 MAP3K5 MAPK1 MAPK14 MAPK7 MAPT MARCKS MARK1 MATR3 MLLT3
MOB1A MTOR MYH1 NASP NDRG1 NDRG2 NEDD4 NEDD4L NEK6 NFKBIA NHERF2 NOS1 NOS2 OLA1 PA2G4 PABPC1 PAICS PCLO PDK1 PDK2 PDPK1 PFAS PIGR PIK3CA PIKFYVE
PIP PLEC PPP1R1B PPP1R8 PPP2CA PRKACA PRKCA PRP4K PSMA6 PSMD6 RABAC1 RICTOR RPL3 RPS3A RPTOR RRAD RREB1 SCN2A SF3B2 SLC1A3 SLC2A4 SRRM1 TBC1D4 TCF20 TMEM109
TNNI2 TSLIG3B TUFM UBC VARS1 VASP VCP WNK1 WNK4 ZBTB21

Link: http://www.ncbi.nlm.nih.gov/gene/6446
